Organism: Homo sapiens
Source: Harmonizome dataset PFOCR Pathway Figure Associations 2024
Set type: pathway
Association: protein-pathway associations extracted from figures in published literature
Measurement: association by literature curation

Genes (10):
- XPC (XPC complex subunit, DNA damage recognition and repair factor)
- PCNA (proliferating cell nuclear antigen)
- TRAF4 (TNF receptor associated factor 4)
- ATM (ATM serine/threonine kinase)
- APC (APC regulator of Wnt signaling pathway)
- CENPF (centromere protein F)
- CENPE (centromere protein E)
- TTK (TTK protein kinase)
- CENPA (centromere protein A)
- BAX (BCL2 associated X, apoptosis regulator)

Gene set: PMC2263022__F6
Superposition of 'omics' data on maps (Pathway Figure Optical Character Recognition, )
Study: PMC2263022
Link: https://pfocr.wikipathways.org/figures/PMC2263022__F6.html
